Organism: Homo sapiens
Source: miEAA, NPInter mature

microRNAs (23):
- hsa-miR-4310
- hsa-miR-26b-3p
- hsa-miR-1283
- hsa-miR-1197
- hsa-miR-548q
- hsa-miR-323a-3p
- hsa-miR-187-3p
- hsa-miR-3120-3p
- hsa-miR-26a-2-3p
- hsa-miR-4305
- hsa-miR-552-3p
- hsa-miR-155-3p
- hsa-miR-196b-3p
- hsa-miR-4465
- hsa-miR-1910-5p
- hsa-miR-517b-3p
- hsa-miR-1287-5p
- hsa-miR-640
- hsa-miR-1286
- hsa-miR-548t-5p
- hsa-miR-150-3p
- hsa-miR-1297
- hsa-miR-548n

microRNA set: MLLT3
